Organism: Saccharomyces cerevisiae S288C
Source: Saccharomyces Genome Database phenotype annotations

Genes whose perturbation gives this phenotype (3):
- URA1 (dihydroorotate dehydrogenase): null, classical genetics PMID:4554474
- URA3 (orotidine-5'-phosphate decarboxylase): null, classical genetics PMID:4554474
- URA5 (orotate phosphoribosyltransferase URA5): null, classical genetics PMID:4554474

Phenotype: resistance to chemicals: increased (N-carbamoyl-L-aspartic acid)
Parent terms: is a resistance to chemicals: increased
